Gene list: CD276
Species: Homo sapiens
Database: Harmonizome dataset Pathway Commons Protein-Protein Interactions
Description: CD276 molecule. The protein encoded by this gene belongs to the immunoglobulin superfamily, and thought to participate in the regulation of T-cell-mediated immune response. Studies show that while the transcript of this gene is ubiquitously expressed in normal tissues and solid tumors, the protein is preferentially expressed only in tumor tissues. Additionally, it was observed that the 3' UTR of this transcript contains a target site for miR29 microRNA, and there is an inverse correlation between the expression of this protein and miR29 levels, suggesting regulation of expression of this gene product by miR29. Alternatively spliced transcript variants encoding different isoforms have been found for this gene. [provided by RefSeq, Sep 2011] (NCBI Entrez Gene Database, 80381)
Link: http://www.ncbi.nlm.nih.gov/gene/80381
Set type: interacting protein
Association: protein-protein associations from low-throughput or high-throughput protein-protein interaction data
Measurement: association by data aggregation

Genes (122):
- A2M (alpha-2-macroglobulin)
- ACP2 (acid phosphatase 2, lysosomal)
- ADGRE5 (adhesion G protein-coupled receptor E5)
- ADNP (activity dependent neuroprotector homeobox)
- APMAP (adipocyte plasma membrane associated protein)
- ASAH1 (N-acylsphingosine amidohydrolase 1)
- ATP1B3 (ATPase Na+/K+ transporting subunit beta 3)
- ATP6AP1 (ATPase H+ transporting accessory protein 1)
- BSG (basigin (Ok blood group))
- BTD (biotinidase)
- BTN2A1 (butyrophilin subfamily 2 member A1)
- CD109 (CD109 molecule)
- CD36 (CD36 molecule (CD36 blood group))
- CD44 (CD44 molecule (IN blood group))
- CD55 (CD55 molecule (Cromer blood group))
- CD59 (CD59 molecule (CD59 blood group))
- CLN5 (CLN5 lysosomal BMP synthase)
- CLPTM1 (CLPTM1 regulator of GABA type A receptor forward trafficking)
- CLU (clusterin)
- COL5A1 (collagen type V alpha 1 chain)
- COLGALT1 (collagen beta(1-O)galactosyltransferase 1)
- CPM (carboxypeptidase M)
- CRTAP (cartilage associated protein)
- CSPG4 (chondroitin sulfate proteoglycan 4)
- CTSD (cathepsin D)
- DAG1 (dystroglycan 1)
- DNASE2 (deoxyribonuclease 2, lysosomal)
- DPP7 (dipeptidyl peptidase 7)
- DSG1 (desmoglein 1)
- DSG2 (desmoglein 2)
- ECE1 (endothelin converting enzyme 1)
- EMC1 (ER membrane protein complex subunit 1)
- ENG (endoglin)
- ERO1A (endoplasmic reticulum oxidoreductase 1 alpha)
- EYS (EGF-like photoreceptor maintenance factor)
- FBN1 (fibrillin 1)
- FKBP10 (FKBP prolyl isomerase 10)
- FKBP9 (FKBP prolyl isomerase 9)
- FOLR1 (folate receptor alpha)
- GAA (alpha glucosidase)
- GAPDH (glyceraldehyde-3-phosphate dehydrogenase)
- GBA1 (glucosylceramidase beta 1)
- GLMP (glycosylated lysosomal membrane protein)
- GNAI2 (G protein subunit alpha i2)
- GNS (glucosamine (N-acetyl)-6-sulfatase)
- GUSB (glucuronidase beta)
- HEXA (hexosaminidase subunit alpha)
- HLA-A (major histocompatibility complex, class I, A)
- HSPA13 (heat shock protein family A (Hsp70) member 13)
- HYOU1 (hypoxia up-regulated 1)
- IGF2R (insulin like growth factor 2 receptor)
- ITGA3 (integrin subunit alpha 3)
- ITGA5 (integrin subunit alpha 5)
- ITGAV (integrin subunit alpha V)
- ITGB1 (integrin subunit beta 1)
- JCHAIN (joining chain of multimeric IgA and IgM)
- L1CAM (L1 cell adhesion molecule)
- LAMA5 (laminin subunit alpha 5)
- LAMC1 (laminin subunit gamma 1)
- LAMP1 (lysosome associated membrane protein 1)
- LAMP2 (lysosome associated membrane protein 2)
- LGALS3 (galectin 3)
- LGALS3BP (galectin 3 binding protein)
- LNPEP (leucyl and cystinyl aminopeptidase)
- M6PR (mannose-6-phosphate receptor, cation dependent)
- MAN2B1 (mannosidase alpha class 2B member 1)
- MARCKS (myristoylated alanine rich protein kinase C substrate)
- MPZL1 (myelin protein zero like 1)
- NCEH1 (neutral cholesterol ester hydrolase 1)
- NCSTN (nicastrin)
- NOMO1 (NODAL modulator 1)
- NPC1 (NPC intracellular cholesterol transporter 1)
- NUP210 (nucleoporin 210)
- P3H1 (prolyl 3-hydroxylase 1)
- P4HA1 (prolyl 4-hydroxylase subunit alpha 1)
- P4HB (prolyl 4-hydroxylase subunit beta)
- P4HTM (prolyl 4-hydroxylase, transmembrane)
- PCYOX1 (prenylcysteine oxidase 1)
- PDIA6 (protein disulfide isomerase family A member 6)
- PIGR (polymeric immunoglobulin receptor)
- PIGS (phosphatidylinositol glycan anchor biosynthesis class S)
- PIGT (phosphatidylinositol glycan anchor biosynthesis class T)
- PLA2G15 (phospholipase A2 group XV)
- PLOD1 (procollagen-lysine,2-oxoglutarate 5-dioxygenase 1)
- PLOD2 (procollagen-lysine,2-oxoglutarate 5-dioxygenase 2)
- PLOD3 (procollagen-lysine,2-oxoglutarate 5-dioxygenase 3)
- PLXNB2 (plexin B2)
- PODXL2 (podocalyxin like 2)
- POFUT4 (protein O-fucosyltransferase 4)
- PPFIA3 (PPFI scaffold protein A3)
- PPT1 (palmitoyl-protein thioesterase 1)
- PROCR (protein C receptor)
- PSAP (prosaposin)
- RAB10 (RAB10, member RAS oncogene family)
- RYK (receptor like tyrosine kinase)
- SCARB1 (scavenger receptor class B member 1)
- SCARB2 (scavenger receptor class B member 2)
- SEL1L (SEL1L adaptor subunit of SYVN1 ubiquitin ligase)
- SERPINA1 (serpin family A member 1)
- SETD3 (SET domain containing 3, actin N3(tau)-histidine methyltransferase)
- SGSH (N-sulfoglucosamine sulfohydrolase)
- SIAE (sialic acid acetylesterase)
- SLC1A5 (solute carrier family 1 member 5)
- SLC3A2 (solute carrier family 3 member 2)
- SSR1 (signal sequence receptor subunit 1)
- STOM (stomatin)
- STT3A (STT3 oligosaccharyltransferase complex catalytic subunit A)
- STT3B (STT3 oligosaccharyltransferase complex catalytic subunit B)
- SUMF1 (sulfatase modifying factor 1)
- SUN2 (Sad1 and UNC84 domain containing 2)
- TFRC (transferrin receptor)
- TMX3 (thioredoxin related transmembrane protein 3)
- TPBG (trophoblast glycoprotein)
- TPP1 (tripeptidyl peptidase 1)
- TREML2 (triggering receptor expressed on myeloid cells like 2)
- TSPEAR (thrombospondin type laminin G domain and EAR repeats)
- TUBB (tubulin beta class I)
- TUBB4A (tubulin beta 4A class IVa)
- TXNDC15 (thioredoxin domain containing 15)
- UBC (ubiquitin C)
- VPS37C (VPS37C subunit of ESCRT-I)
- VTN (vitronectin)
